Organism: Mus musculus
Source: miEAA, TransmiR Transcription factors precursor

microRNAs (235):
mmu-let-7a-2, mmu-let-7f-2, mmu-let-7i, mmu-mir-100, mmu-mir-101a, mmu-mir-101c, mmu-mir-106b, mmu-mir-1191b, mmu-mir-12180, mmu-mir-12184, mmu-mir-12193, mmu-mir-12196, mmu-mir-12200, mmu-mir-12202, mmu-mir-125b-1, mmu-mir-126a, mmu-mir-127, mmu-mir-128-1, mmu-mir-129-2, mmu-mir-130b, mmu-mir-132, mmu-mir-133a-1, mmu-mir-133a-2, mmu-mir-133b, mmu-mir-139,
mmu-mir-143, mmu-mir-145a, mmu-mir-146b, mmu-mir-147, mmu-mir-148b, mmu-mir-151, mmu-mir-1668, mmu-mir-185, mmu-mir-1903, mmu-mir-190b, mmu-mir-191, mmu-mir-192, mmu-mir-1928, mmu-mir-1929, mmu-mir-1934, mmu-mir-1936, mmu-mir-194-2, mmu-mir-1942, mmu-mir-195a, mmu-mir-1963, mmu-mir-196a-2, mmu-mir-1981, mmu-mir-199a-2, mmu-mir-1a-1, mmu-mir-1a-2,
mmu-mir-208b, mmu-mir-210, mmu-mir-211, mmu-mir-212, mmu-mir-214, mmu-mir-218-1, mmu-mir-218-2, mmu-mir-21a, mmu-mir-22, mmu-mir-26b, mmu-mir-2861, mmu-mir-28a, mmu-mir-296, mmu-mir-298, mmu-mir-301b, mmu-mir-3062, mmu-mir-3065, mmu-mir-3073b, mmu-mir-3074-2, mmu-mir-3084-1, mmu-mir-3086, mmu-mir-3087, mmu-mir-3091, mmu-mir-3094, mmu-mir-3099,
mmu-mir-30a, mmu-mir-30c-2, mmu-mir-3102, mmu-mir-3106, mmu-mir-3113, mmu-mir-331, mmu-mir-339, mmu-mir-342, mmu-mir-343, mmu-mir-344d-1, mmu-mir-344d-2, mmu-mir-3473c, mmu-mir-3473f, mmu-mir-3569, mmu-mir-374b, mmu-mir-375, mmu-mir-376a, mmu-mir-377, mmu-mir-3960, mmu-mir-3971, mmu-mir-421, mmu-mir-425, mmu-mir-433, mmu-mir-449a, mmu-mir-449b,
mmu-mir-449c, mmu-mir-451a, mmu-mir-455, mmu-mir-466f-4, mmu-mir-466i, mmu-mir-484, mmu-mir-495, mmu-mir-497a, mmu-mir-499, mmu-mir-503, mmu-mir-5112, mmu-mir-5121, mmu-mir-5122, mmu-mir-5124a, mmu-mir-5129, mmu-mir-5130, mmu-mir-5133, mmu-mir-5618, mmu-mir-5620, mmu-mir-615, mmu-mir-6236, mmu-mir-6352, mmu-mir-6353, mmu-mir-6376, mmu-mir-6391,
mmu-mir-6399, mmu-mir-6409, mmu-mir-6414, mmu-mir-6516, mmu-mir-6539, mmu-mir-6541, mmu-mir-674, mmu-mir-688, mmu-mir-6896, mmu-mir-6899, mmu-mir-6900, mmu-mir-6905, mmu-mir-6907, mmu-mir-6917, mmu-mir-6919, mmu-mir-692-1, mmu-mir-6921, mmu-mir-6929, mmu-mir-6930, mmu-mir-6935, mmu-mir-6936, mmu-mir-6939, mmu-mir-694, mmu-mir-6940, mmu-mir-6943,
mmu-mir-6945, mmu-mir-6950, mmu-mir-6951, mmu-mir-6955, mmu-mir-6956, mmu-mir-6958, mmu-mir-6963, mmu-mir-6966, mmu-mir-6967-1, mmu-mir-6967-2, mmu-mir-697, mmu-mir-6970, mmu-mir-6971, mmu-mir-6975, mmu-mir-6976, mmu-mir-6977, mmu-mir-6978, mmu-mir-6979, mmu-mir-6986, mmu-mir-6988, mmu-mir-6990, mmu-mir-6993, mmu-mir-6995, mmu-mir-6999, mmu-mir-7001,
mmu-mir-7002, mmu-mir-7005, mmu-mir-7006, mmu-mir-7009, mmu-mir-7011, mmu-mir-7012, mmu-mir-7016, mmu-mir-7019, mmu-mir-7020, mmu-mir-7023, mmu-mir-7024, mmu-mir-7025, mmu-mir-7026, mmu-mir-7028, mmu-mir-7032, mmu-mir-7033, mmu-mir-7037, mmu-mir-7046, mmu-mir-7049, mmu-mir-705, mmu-mir-7053, mmu-mir-7054, mmu-mir-7055, mmu-mir-7057, mmu-mir-7059,
mmu-mir-706, mmu-mir-7062, mmu-mir-7065, mmu-mir-7067, mmu-mir-7073, mmu-mir-7089, mmu-mir-709, mmu-mir-7117, mmu-mir-7119, mmu-mir-7223, mmu-mir-7226, mmu-mir-7235, mmu-mir-7237, mmu-mir-7243, mmu-mir-760, mmu-mir-7652, mmu-mir-7653, mmu-mir-7665, mmu-mir-7674, mmu-mir-7676-2, mmu-mir-7687, mmu-mir-8093, mmu-mir-8094, mmu-mir-8098, mmu-mir-8099-1,
mmu-mir-8103, mmu-mir-8105, mmu-mir-8107, mmu-mir-8109, mmu-mir-8114, mmu-mir-8116, mmu-mir-9-3, mmu-mir-92b, mmu-mir-9769, mmu-mir-98

microRNA set: Srf
